microRNA set: YTHDC1
Species: Homo sapiens
Database: miEAA, miRTarBase mature

microRNAs (90):
- hsa-let-7b-5p
- hsa-miR-1-3p
- hsa-miR-100-5p
- hsa-miR-103a-3p
- hsa-miR-106a-5p
- hsa-miR-106b-5p
- hsa-miR-107
- hsa-miR-1207-3p
- hsa-miR-1266-5p
- hsa-miR-1271-3p
- hsa-miR-143-5p
- hsa-miR-15a-5p
- hsa-miR-15b-5p
- hsa-miR-16-5p
- hsa-miR-17-5p
- hsa-miR-18a-3p
- hsa-miR-1913
- hsa-miR-195-5p
- hsa-miR-1972
- hsa-miR-19b-3p
- hsa-miR-20a-3p
- hsa-miR-20a-5p
- hsa-miR-20b-5p
- hsa-miR-2116-5p
- hsa-miR-214-5p
- hsa-miR-22-5p
- hsa-miR-24-3p
- hsa-miR-2681-5p
- hsa-miR-30a-3p
- hsa-miR-30d-3p
- hsa-miR-30e-3p
- hsa-miR-3189-5p
- hsa-miR-3190-5p
- hsa-miR-324-3p
- hsa-miR-33b-3p
- hsa-miR-3664-3p
- hsa-miR-3926
- hsa-miR-424-5p
- hsa-miR-4272
- hsa-miR-4273
- hsa-miR-4284
- hsa-miR-4310
- hsa-miR-4517
- hsa-miR-4518
- hsa-miR-4524a-5p
- hsa-miR-4524b-5p
- hsa-miR-4650-5p
- hsa-miR-4677-5p
- hsa-miR-4724-5p
- hsa-miR-4727-5p
- hsa-miR-4733-5p
- hsa-miR-4758-3p
- hsa-miR-4781-3p
- hsa-miR-4786-5p
- hsa-miR-497-5p
- hsa-miR-5001-3p
- hsa-miR-503-5p
- hsa-miR-511-3p
- hsa-miR-515-3p
- hsa-miR-519d-3p
- hsa-miR-519e-3p
- hsa-miR-526b-3p
- hsa-miR-548az-5p
- hsa-miR-548n
- hsa-miR-548s
- hsa-miR-548t-5p
- hsa-miR-550a-3-5p
- hsa-miR-550a-5p
- hsa-miR-5583-3p
- hsa-miR-5693
- hsa-miR-5699-5p
- hsa-miR-590-3p
- hsa-miR-607
- hsa-miR-627-3p
- hsa-miR-646
- hsa-miR-649
- hsa-miR-6499-3p
- hsa-miR-6514-3p
- hsa-miR-6715b-3p
- hsa-miR-6738-3p
- hsa-miR-6739-3p
- hsa-miR-6811-3p
- hsa-miR-6838-5p
- hsa-miR-6849-3p
- hsa-miR-7156-5p
- hsa-miR-7157-5p
- hsa-miR-764
- hsa-miR-889-3p
- hsa-miR-93-5p
- hsa-miR-95-5p
